# TG(20:0/22:5(7Z,10Z,13Z,16Z,19Z)/22:6(4Z,7Z,10Z,13Z,16Z,19Z))

Organism: Homo sapiens
Source: Harmonizome dataset HMDB Metabolites of Enzymes
Set type: metabolite
Association: protein-metabolite associations by manual literature curation
Measurement: association by literature curation

Genes (34):
- LIPG (lipase G, endothelial type)
- MTTP (microsomal triglyceride transfer protein)
- DGAT2 (diacylglycerol O-acyltransferase 2)
- CES1 (carboxylesterase 1)
- PNLIP (pancreatic lipase)
- SLC27A1 (solute carrier family 27 member 1)
- PNLIPRP1 (pancreatic lipase related protein 1)
- PLB1 (phospholipase B1)
- PNLIPRP2 (pancreatic lipase related protein 2 (gene/pseudogene))
- APOC3 (apolipoprotein C3)
- APOA5 (apolipoprotein A5)
- CPT1B (carnitine palmitoyltransferase 1B)
- MGLL (monoglyceride lipase)
- LIPA (lipase A, lysosomal acid type)
- MOGAT1 (monoacylglycerol O-acyltransferase 1)
- LPL (lipoprotein lipase)
- CPT1A (carnitine palmitoyltransferase 1A)
- APOA4 (apolipoprotein A4)
- LIPE (lipase E, hormone sensitive type)
- PNPLA3 (patatin like domain 3, 1-acylglycerol-3-phosphate O-acyltransferase)
- LIPC (lipase C, hepatic type)
- MOGAT2 (monoacylglycerol O-acyltransferase 2)
- MOGAT3 (monoacylglycerol O-acyltransferase 3)
- LIPF (lipase F, gastric type)
- CPT2 (carnitine palmitoyltransferase 2)
- DGAT1 (diacylglycerol O-acyltransferase 1)
- PNPLA4 (patatin like domain 4, phospholipase and triacylglycerol lipase)
- CD36 (CD36 molecule (CD36 blood group))
- APOE (apolipoprotein E)
- APOB (apolipoprotein B)
- APOA1 (apolipoprotein A1)
- P4HB (prolyl 4-hydroxylase subunit beta)
- CEL (carboxyl ester lipase)
- CETP (cholesteryl ester transfer protein)

Link: http://www.hmdb.ca/metabolites/HMDB46203
